GO term: calcium-dependent cell-cell adhesion
Species: Bos taurus
Database: Gene Ontology annotations
Description: The attachment of one cell to another cell via adhesion molecules that require the presence of calcium for the interaction.
Identifier: GO:0016339
Parent terms: is a cell-cell adhesion
Aspect: biological process
Evidence codes: IBA biological aspect of ancestor; IEA electronic annotation; ISS sequence or structural similarity; TAS traceable author statement

Genes annotated directly (4):
- SELL (selectin L): involved in, IEA; ISS
- SELP (selectin P): involved in, IEA; ISS
- DSC1 (desmocollin 1): involved in, TAS PMID:2277091; IBA
- ATP2C1 (ATPase secretory pathway Ca2+ transporting 1): involved in, ISS

Genes annotated directly: involved in, IBA (16):
CDH1, CDH10, CDH12, CDH13, CDH15, CDH18, CDH2, CDH20, CDH24, CDH3, CDH4, CDH5, CDH6, CDH7, CDHR1, PCDH12
